Organism: Homo sapiens
Source: Harmonizome dataset Pathway Commons Protein-Protein Interactions
Set type: interacting protein
Association: protein-protein associations from low-throughput or high-throughput protein-protein interaction data
Measurement: association by data aggregation

Genes (53):
- ABRAXAS1 (abraxas 1, BRCA1 A complex subunit)
- ABRAXAS2 (abraxas 2, BRISC complex subunit)
- ACAT2 (acetyl-CoA acetyltransferase 2)
- ALB (albumin)
- BABAM1 (BRISC and BRCA1 A complex member 1)
- BABAM2 (BRISC and BRCA1 A complex member 2)
- BAG5 (BAG cochaperone 5)
- BARD1 (BRCA1 associated RING domain 1)
- BRCC3 (BRCA1/BRCA2-containing complex subunit 3)
- CAPZA1 (capping actin protein of muscle Z-line subunit alpha 1)
- CAPZB (capping actin protein of muscle Z-line subunit beta)
- CASK (calcium/calmodulin dependent serine protein kinase)
- CCNA2 (cyclin A2)
- CDK1 (cyclin dependent kinase 1)
- COPS2 (COP9 signalosome subunit 2)
- CPNE1 (copine 1)
- DNPH1 (2'-deoxynucleoside 5'-phosphate N-hydrolase 1)
- DPY30 (dpy-30 histone methyltransferase complex regulatory subunit)
- ERP44 (endoplasmic reticulum protein 44)
- F7 (coagulation factor VII)
- HNF4A (hepatocyte nuclear factor 4 alpha)
- KYNU (kynureninase)
- LACTB2 (lactamase beta 2)
- LIN7C (lin-7 cell polarity scaffold C)
- MAPK8 (mitogen-activated protein kinase 8)
- MAPK9 (mitogen-activated protein kinase 9)
- NAE1 (NEDD8 activating enzyme E1 subunit 1)
- NOP53 (NOP53 ribosome biogenesis factor)
- NRDC (nardilysin convertase)
- NUDCD2 (NudC domain containing 2)
- PFAS (phosphoribosylformylglycinamidine synthase)
- POLR2A (RNA polymerase II subunit A)
- PRDX6 (peroxiredoxin 6)
- PTGES3 (prostaglandin E synthase 3)
- RAD21 (RAD21 cohesin complex component)
- RFC4 (replication factor C subunit 4)
- SEC23IP (SEC23 interacting protein)
- SMC1A (structural maintenance of chromosomes 1A)
- SMC3 (structural maintenance of chromosomes 3)
- STAG2 (STAG2 cohesin complex component)
- STXBP2 (syntaxin binding protein 2)
- SYMPK (symplekin scaffold protein)
- THNSL1 (threonine synthase like 1)
- THOP1 (thimet oligopeptidase 1)
- TIPRL (TOR signaling pathway regulator)
- TPI1 (triosephosphate isomerase 1)
- UBA3 (ubiquitin like modifier activating enzyme 3)
- UBC (ubiquitin C)
- UBE2H (ubiquitin conjugating enzyme E2 H)
- UIMC1 (ubiquitin interaction motif containing 1)
- VCL (vinculin)
- WDR48 (WD repeat domain 48)
- XPO1 (exportin 1)

Gene list: SSU72
SSU72 RNA polymerase II CTD phosphatase homolog (S. cerevisiae).  (NCBI Entrez Gene Database, 29101)
Link: http://www.ncbi.nlm.nih.gov/gene/29101
